Organism: Sus scrofa
Source: Gene Ontology annotations
Aspect: biological process
Evidence codes: IEA electronic annotation

Genes annotated directly (2):
- TPI1 (triosephosphate isomerase 1): involved in, IEA
- TKT (transketolase): involved in, IEA

Further genes annotated to more specific terms (6):
PCK1, RPE, RPIA, SHPK, SLC25A10, TALDO1

GO term: glyceraldehyde-3-phosphate metabolic process
The chemical reactions and pathways involving glyceraldehyde-3-phosphate, an important intermediate in glycolysis.
Identifier: GO:0019682
Synonyms: glyceraldehyde 3-phosphate metabolic process; glyceraldehyde 3-phosphate metabolism; glyceraldehyde-3-phosphate metabolism
Parent terms: is a aldehyde metabolic process; is a organophosphate metabolic process; is a carbohydrate derivative metabolic process
Child terms with annotated genes: pentose-phosphate shunt, non-oxidative branch (4); glyceraldehyde-3-phosphate biosynthetic process (3)
